Organism: Homo sapiens
Source: LncTarD

Positively regulated targets (1):
- PTEN (phosphatase and tensin homolog): Cervical cancer, ceRNA(miR-96-5p), cell proliferation(-);cell invasion(-); PMID 31212131

Regulator (lncRNA or gene): STXBP5-AS1 (STXBP5 antisense RNA 1)
